# UUGGGGG

Organism: Mus musculus
Source: miEAA, miRBase Seed family mature

microRNAs (1):
- mmu-miR-12185-5p
